Organism: Homo sapiens
Source: miEAA, NPInter mature

microRNAs (61):
hsa-miR-100-5p, hsa-miR-103a-2-5p, hsa-miR-106a-3p, hsa-miR-106b-3p, hsa-miR-1224-3p, hsa-miR-1264, hsa-miR-129-5p, hsa-miR-132-3p, hsa-miR-134-5p, hsa-miR-141-3p, hsa-miR-142-3p, hsa-miR-144-3p, hsa-miR-151a-3p, hsa-miR-154-3p, hsa-miR-15b-5p, hsa-miR-185-3p, hsa-miR-193b-3p, hsa-miR-200a-5p, hsa-miR-20b-3p, hsa-miR-212-5p, hsa-miR-216a-3p, hsa-miR-218-1-3p, hsa-miR-219a-5p, hsa-miR-22-3p, hsa-miR-29a-5p,
hsa-miR-29b-2-5p, hsa-miR-30b-3p, hsa-miR-30d-3p, hsa-miR-30e-3p, hsa-miR-3118, hsa-miR-340-5p, hsa-miR-34a-3p, hsa-miR-34c-5p, hsa-miR-365a-3p, hsa-miR-365b-3p, hsa-miR-3681-3p, hsa-miR-370-3p, hsa-miR-374a-3p, hsa-miR-374c-5p, hsa-miR-376c-3p, hsa-miR-379-3p, hsa-miR-382-5p, hsa-miR-409-5p, hsa-miR-424-5p, hsa-miR-4458, hsa-miR-4500, hsa-miR-454-3p, hsa-miR-4644, hsa-miR-487a-3p, hsa-miR-488-3p,
hsa-miR-490-3p, hsa-miR-493-5p, hsa-miR-495-3p, hsa-miR-519d-3p, hsa-miR-526b-3p, hsa-miR-5590-3p, hsa-miR-5688, hsa-miR-582-3p, hsa-miR-655-3p, hsa-miR-877-3p, hsa-miR-93-3p

microRNA set: CTDSPL2
